Organism: Homo sapiens
Source: GenCC gene-disease validity submissions

Genes (1):
- DEAF1 (DEAF1 transcription factor): moderate (autosomal recessive, Ambry Genetics); strong (autosomal recessive, Labcorp Genetics (formerly Invitae)) PMID:24668509 PMID:26048982; supportive (autosomal recessive, Orphanet) PMID:26048982; strong (autosomal recessive, G2P) PMID:26048982 PMID:26834045; 1 more

Disease: intellectual disability-epilepsy-extrapyramidal syndrome
Identifier: MONDO:0014952
